Organism: Drosophila melanogaster
Source: Alliance of Genome Resources curated wild-type expression

Genes expressed here (3):
- Or33a (Odorant receptor 33a): (adult stage, in situ reporter) PMID:16139209
- Or56a (Odorant receptor 56a): (adult stage, RNA in situ) PMID:16139209; (adult stage, in situ reporter); 2 more
- sNPF (short neuropeptide F precursor): (adult stage, in situ reporter) PMID:20575072; (adult stage, immunohistochemistry) PMID:20575072

Structure: antennal lobe glomerulus DA2
Dorso-anterior glomerulus of the adult antennal lobe. It lies dorsal to glomerulus VA6 and medial to glomerulus DA4.
Identifier: FBbt:00003933
Synonyms: antennal glomerulus DA2
Parent terms: is a adult olfactory antennal lobe glomerulus
